Organism: Mus musculus
Source: miEAA, miRWalk GO mature

microRNAs (4):
mmu-miR-541-5p, mmu-miR-15a-5p, mmu-let-7b-5p, mmu-miR-297a-5p

microRNA set: GO0010596 negative regulation of endothelial cell migration
